Organism: Mus musculus
Source: miEAA, miRTarBase mature

microRNAs (3):
- mmu-miR-692
- mmu-miR-292a-5p
- mmu-miR-290a-5p

microRNA set: Pou4f1
